# nuclear pore inner ring

Organism: Xenopus tropicalis
Source: Gene Ontology annotations
Aspect: cellular component
Evidence codes: IBA biological aspect of ancestor

A subcomplex of the nuclear pore complex (NPC) that forms the inner rings of the core scaffold, a lattice-like structure that gives the NPC its shape and strength. In S. cerevisiae, the two inner rings are each composed of Nup192p, Nup188p, Nup170p and Nup157p. In vertebrates, the two inner rings are each composed of Nup205, Nup188 and Nup155. Components are arranged in 8-fold symmetrical 'spokes' around the central transport channel. A single 'spoke', can be isolated and is sometimes referred to as the Nup170 complex.

Genes annotated directly (3):
- nup188 (nucleoporin 188kDa): part of, IBA
- nup205 (nucleoporin 205kDa): part of, IBA
- nup155 (nucleoporin 155kDa): part of, IBA

Identifier: GO:0044611
Synonyms: Nup170 complex
Parent terms: is a nuclear protein-containing complex; part of nuclear pore
